oocyte stage II
Danio rerio, FishEnrichr library Phenotype GeneRIF

Set type: genes linked to the term through PubMed papers that mention both

Genes (9):
192346, aqp3a, ca15b, ifitm1, ifitm5, pgr, piwil1, zp2.5, zp3
